GO term: histamine secretion by mast cell
Species: Mus musculus
Database: Gene Ontology annotations
Description: The regulated release of histamine by a mast cell or group of mast cells.
Identifier: GO:0002553
Parent terms: is a histamine secretion involved in inflammatory response; is a establishment of localization in cell; is a exocytic process; part of mast cell degranulation
Aspect: biological process
Evidence codes: IDA direct assay; IEA electronic annotation; IMP mutant phenotype; ISO sequence orthology

Genes annotated directly (8):
- Adora3 (adenosine A3 receptor): acts upstream of or within, IDA (occurs in mast cell) PMID:12817016; IMP (occurs in mast cell) PMID:12817016
- Btk (Bruton agammaglobulinemia tyrosine kinase): involved in, ISO; IEA
- Ighe (Immunoglobulin heavy constant epsilon): acts upstream of or within, IDA (occurs in mast cell) PMID:12817016
- Lyn (Lyn proto-oncogene, Src family tyrosine kinase): involved in, ISO
- Rab44 (RAB44, member RAS oncogene family): acts upstream of or within, IMP PMID:32238914
- Slc18a2 (solute carrier family 18 (vesicular monoamine), member 2): involved in, IMP PMID:10618388
- Snap23 (synaptosomal-associated protein 23): involved in, IEA; ISO
- Ywhaz (tyrosine 3-monooxygenase/tryptophan 5-monooxygenase activation protein, zeta polypeptide): involved in, ISO
